# Phosphohydroxylysinuria

Organism: Homo sapiens
Source: Rat Genome Database disease ontology annotations
Evidence codes: IAGP association of genotype and phenotype

Genes annotated directly (1):
- PHYKPL (5-phosphohydroxy-L-lysine phospho-lyase): IAGP from ClinVar; IAGP from OMIM; IAGP from ClinVar PMID:25741868

Identifier: DOID:9003537
Synonyms: PHLU
Parent terms: is a inherited metabolic disorder
